Organism: Mus musculus
Source: Gene Ontology annotations
Aspect: biological process
Evidence codes: IMP mutant phenotype

Genes annotated directly (1):
- Ext1 (exostosin glycosyltransferase 1): acts upstream of or within, IMP (part of bone development) PMID:28768899

GO term: perichondral bone morphogenesis
The process in which bones are generated and organized as a result of the conversion of initial connective tissue surrounding cartilage into bone.
Identifier: GO:0061974
Parent terms: is a membrane bone morphogenesis
